# abnormal cell cycle arrest in meiotic prophase I with clustered telomeres

Organism: Schizosaccharomyces pombe
Source: PomBase single-locus phenotype annotations

A cellular process phenotype in which the first meiotic nuclear division is arrested in prophase I under conditions where arrest does not normally occur, and with telomeres clustered at the spindle pole body. Telomere clustering at the SPB indicates that the cell has reached or passed the pachytene stage.

Genes whose perturbation gives this phenotype (1):
- mei4 (DNA-binding forkhead transcription factor, meiotic Mei4): mei4-N136A (amino_acid_mutation, Not assayed or wild type, microscopy) PMID:21449049; mei4delta (deletion, microscopy) PMID:21449049

Identifier: FYPO:0007100
Synonyms: abnormal cell cycle arrest in meiotic prophase I at or after pachytene; abnormal cell cycle arrest in meiotic prophase I with telomeres clustered at SPB; abnormal cell cycle arrest in meiotic prophase I with telomeres clustered at spindle pole bodies
Parent terms: is a abnormally arrested meiosis I
